microRNA set: extracellular matrix structural constituent
Species: Homo sapiens
Database: miEAA, miRPathDB GO Molecular function mature

microRNAs (5):
hsa-miR-29a-3p, hsa-miR-29b-3p, hsa-miR-29c-3p, hsa-miR-335-5p, hsa-miR-767-5p
